GO term: ADP phosphatase activity
Species: Canis lupus familiaris
Database: Gene Ontology annotations
Description: Catalysis of the reaction: ADP + H2O = AMP + phosphate + H+.
Identifier: GO:0043262
Synonyms: adenosine-diphosphatase activity
Parent terms: is a nucleoside diphosphate phosphatase activity
Aspect: molecular function
Evidence codes: IEA electronic annotation

Genes annotated directly: enables, IEA (4):
ENTPD1, ENTPD5, PGP, SLC25A42
